Organism: Saccharomyces cerevisiae S288C
Source: Saccharomyces Genome Database phenotype annotations

Genes whose perturbation gives this phenotype (6):
- BUL1 (ubiquitin-ubiquitin ligase BUL1): null, classical genetics PMID:10567550
- DOA1 (Doa1p): null, classical genetics PMID:10567550
- GLN3 (nitrogen-responsive transcriptional regulator GLN3): null, classical genetics PMID:19774547
- RRD1 (peptidylprolyl isomerase RRD1): overexpression, large-scale survey PMID:19774547
- STP1 (Stp1p): overexpression, large-scale survey PMID:19774547
- TAT1 (amino acid transporter TAT1): overexpression, large-scale survey PMID:19774547

Phenotype: resistance to chemicals: increased (isoflurane)
Parent terms: is a resistance to chemicals: increased
